Gene set: regulation of neurotransmitter receptor activity
Species: Homo sapiens
Database: Harmonizome dataset GO Biological Process Annotations 2025
Link: http://amigo.geneontology.org/amigo/term/GO:0099601
Set type: biological process
Association: gene-biological process associations from curated gene annotations
Measurement: association by literature curation

Genes (24):
- CACNG2 (calcium voltage-gated channel auxiliary subunit gamma 2)
- CACNG3 (calcium voltage-gated channel auxiliary subunit gamma 3)
- CACNG4 (calcium voltage-gated channel auxiliary subunit gamma 4)
- CACNG5 (calcium voltage-gated channel auxiliary subunit gamma 5)
- CACNG7 (calcium voltage-gated channel auxiliary subunit gamma 7)
- CACNG8 (calcium voltage-gated channel auxiliary subunit gamma 8)
- CNIH2 (cornichon family AMPA receptor auxiliary protein 2)
- CNIH3 (cornichon family AMPA receptor auxiliary protein 3)
- CRH (corticotropin releasing hormone)
- CRHBP (corticotropin releasing hormone binding protein)
- DAPK1 (death associated protein kinase 1)
- LYNX1 (Ly6/neurotoxin 1)
- MAPK8IP2 (mitogen-activated protein kinase 8 interacting protein 2)
- MINK1 (misshapen like kinase 1)
- NLGN1 (neuroligin 1)
- NLGN2 (neuroligin 2)
- OPRM1 (opioid receptor mu 1)
- PATE4 (prostate and testis expressed 4)
- PRRT1 (proline rich transmembrane protein 1)
- PSCA (prostate stem cell antigen)
- RELN (reelin)
- SHANK1 (SH3 and multiple ankyrin repeat domains 1)
- SHISA7 (shisa family member 7)
- SLURP2 (secreted LY6/PLAUR domain containing 2)
